Curated Gene Ontology annotations of one organism
Evidence codes: IDA direct assay

nylon catabolic process (biological process, GO:0019876)
- nylC (6-aminohexanoate-oligomer endohydrolase): involved in, IDA PMID:17827307

Organism: Kocuria sp. KY2
